hydrolase activity, acting on acid anhydrides, in phosphorus-containing anhydrides
Homo sapiens, Gene Ontology annotations

Catalysis of the hydrolysis of any acid anhydride which contains phosphorus.

Identifier: GO:0016818
Parent terms: is a hydrolase activity, acting on acid anhydrides
Child terms with annotated genes: pyrophosphatase activity (835); cyclic-GMP-AMP hydrolase activity (2); N6-methyl-(d)ATP hydrolase activity (1); O6-methyl-dGTP hydrolase activity (1); RNA NAD+-cap (NAD+-forming) hydrolase activity (1)
Aspect: molecular function
Further genes annotated only to more specific terms: 823
Evidence codes: IBA biological aspect of ancestor; IDA direct assay; IEA electronic annotation

Genes annotated directly (2):
- FITM1 (fat storage inducing transmembrane protein 1): enables, IBA
- NUDT1 (nudix hydrolase 1): enables, IDA (has input 6-O-methylguanine) PMID:30304478

Genes annotated directly: enables, IEA (12):
- BLM (BLM RecQ like helicase)
- BRIP1 (BRCA1 interacting DNA helicase 1)
- DDX11 (DEAD/H-box helicase 11)
- DDX11L8 (DEAD/H-box helicase 11 like 8 (pseudogene))
- DDX12P (DEAD/H-box helicase 12, pseudogene)
- DHX29 (DExH-box helicase 29)
- ERCC2 (ERCC excision repair 2, TFIIH core complex helicase subunit)
- HLTF (helicase like transcription factor)
- NUDT14 (nudix hydrolase 14)
- NUDT19 (nudix hydrolase 19)
- NUDT7 (nudix hydrolase 7)
- RTEL1 (regulator of telomere elongation helicase 1)
